MP_MELENA
Mus musculus, MSigDB 2026.2.Mm, Mammalian Phenotype Ontology

dark colored, foul-smelling feces due to the presence of blood

Exact source: MP:0003292

Members (7):
- Ace2 (angiotensin converting enzyme 2)
- Apc (APC, WNT signaling pathway regulator)
- Foxp3 (forkhead box P3)
- Hoxa11os (homeobox A11, opposite strand)
- Misp (mitotic spindle positioning)
- Muc2 (mucin 2)
- Vwf (Von Willebrand factor)
